# dorsal medial muscle

Organism: Drosophila melanogaster
Source: FlyBase phenotype annotations (phenotypic class, or the anatomical structure affected)

Genes whose perturbation gives this phenotype (5):
- Mhc (Myosin heavy chain): Mhc<E1570K> PMID:10471711
- wupA (wings up A): wupA<hdp-2> PMID:10085296
- cac (cacophony): cac<S> PMID:10864946; cac<TS2> (conditional ts) PMID:10864946
- ifm(2)RU4 (indirect flight muscle (2) RU4): ifm(2)RU4<1> PMID:10471711
- fln (flightin): fln<0> PMID:11134077
